GO term: regulation of developmental growth
Species: Canis lupus familiaris
Database: Gene Ontology annotations
Description: Any process that modulates the frequency, rate or extent of developmental growth.
Identifier: GO:0048638
Parent terms: is a regulation of growth; is a regulation of developmental process
Regulates: regulates developmental growth
Child terms with annotated genes: regulation of synaptic assembly at neuromuscular junction (4); regulation of axon extension (25); regulation of multicellular organism growth (10); regulation of skeletal muscle tissue regeneration (4); regulation of organ growth (23); regulation of skeletal muscle tissue growth (2); positive regulation of developmental growth (52); negative regulation of developmental growth (23); regulation of collateral sprouting (5); regulation of branch elongation involved in ureteric bud branching (1); regulation of chondrocyte hypertrophy (1); regulation of dendrite extension (13); regulation of epithelium regeneration (1); regulation of antral ovarian follicle growth (1)
Aspect: biological process
Evidence codes: IEA electronic annotation

Genes annotated directly (1):
- NIPBL (NIPBL cohesin loading factor): involved in, IEA

Further genes annotated to more specific terms (90):
- LOC119868748 (protein WWC3-like)
- PRKN (parkin RBR E3 ubiquitin protein ligase)
- MT-III (transcription initiation factor TFIID subunit 4)
- PLXNA4 (plexin A4)
- MSTN (myostatin)
- EZR (ezrin)
- SMO (smoothened, frizzled class receptor)
- STAT5A (signal transducer and activator of transcription 5A)
- SYT3 (synaptotagmin 3)
- VIM (vimentin)
- POU4F2 (POU class 4 homeobox 2)
- PTPRS (protein tyrosine phosphatase receptor type S)
- ACTN3 (actinin alpha 3)
- BDNF (brain derived neurotrophic factor)
- BMPR2 (bone morphogenetic protein receptor type 2)
- MYCBP2 (MYC binding protein 2)
- WWC2 (WW and C2 domain containing 2)
- SEMA3A (semaphorin 3A)
- SMURF1 (SMAD specific E3 ubiquitin protein ligase 1)
- TRPV2 (transient receptor potential cation channel subfamily V member 2)
- OSTN (osteocrin)
- SH3PXD2B (SH3 and PX domains 2B)
- SMAD7 (SMAD family member 7)
- SOX15 (SRY-box transcription factor 15)
- RTN4 (reticulon 4)
- ISLR2 (immunoglobulin superfamily containing leucine rich repeat 2)
- VIL1 (villin 1)
- ACACB (acetyl-CoA carboxylase beta)
- MAP3K13 (mitogen-activated protein kinase kinase kinase 13)
- CDKL3 (cyclin dependent kinase like 3)
- PLXNA3 (plexin A3)
- GHR (growth hormone receptor)
- SLC6A4 (solute carrier family 6 member 4)
- ULK1 (unc-51 like autophagy activating kinase 1)
- CD36 (CD36 molecule)
- DBNL (drebrin like)
- DUSP10 (dual specificity phosphatase 10)
- DSCAM (DS cell adhesion molecule)
- RASAL1 (RAS protein activator like 1)
- LIN7C (lin-7 homolog C, crumbs cell polarity complex component)
- GDF15 (growth differentiation factor 15)
- FTO (FTO alpha-ketoglutarate dependent dioxygenase)
- DIP2B (disco interacting protein 2 homolog B)
- LATS1 (large tumor suppressor kinase 1)
- TWF2 (twinfilin actin binding protein 2)
- UNC13A (unc-13 homolog A)
- YAP1 (Yes1 associated transcriptional regulator)
- ISLR (immunoglobulin superfamily containing leucine rich repeat)
- TBX5 (T-box transcription factor 5)
- DUSP6 (dual specificity phosphatase 6)
- WWC3 (WWC family member 3)
- SEMA3G (semaphorin 3G)
- CPNE9 (copine family member 9)
- PROX1 (prospero homeobox 1)
- ULK2 (unc-51 like autophagy activating kinase 2)
- LEP (leptin)
- TBX20 (T-box transcription factor 20)
- SYT4 (synaptotagmin 4)
- LIN7A (lin-7 homolog A, crumbs cell polarity complex component)
- ABHD17A (abhydrolase domain containing 17A, depalmitoylase)
- SIN3A (SIN3 transcription regulator family member A)
- ERBB4 (erb-b2 receptor tyrosine kinase 4)
- BMPR1A (bone morphogenetic protein receptor type 1A)
- TBX2 (T-box transcription factor 2)
- ZP3 (zona pellucida glycoprotein 3)
- NEDD4L (NEDD4 like E3 ubiquitin protein ligase)
- GHRHR (growth hormone releasing hormone receptor)
- NOG (noggin)
- SEMA7A (semaphorin 7A)
- ABL1 (ABL proto-oncogene 1, non-receptor tyrosine kinase)
- EDN1 (endothelin 1)
- LIN7B (lin-7 homolog B, crumbs cell polarity complex component)
- ZFYVE27 (zinc finger FYVE-type containing 27)
- EPHA7 (EPH receptor A7)
- CDKL5 (cyclin dependent kinase like 5)
- MAP2 (microtubule associated protein 2)
- RIMS1 (regulating synaptic membrane exocytosis 1)
- SIX4 (SIX homeobox 4)
- ITSN2 (intersectin 2)
- SYT2 (synaptotagmin 2)
- GSK3A (glycogen synthase kinase 3 alpha)
- WWC1 (WW and C2 domain containing 1)
- MAPK1 (mitogen-activated protein kinase 1)
- AGR2 (anterior gradient 2, protein disulphide isomerase family member)
- ZFPM2 (zinc finger protein, FOG family member 2)
- PLAA (phospholipase A2 activating protein)
- PLS1 (plastin 1)
- LATS2 (large tumor suppressor kinase 2)
- BMP10 (bone morphogenetic protein 10)
- NOTCH1 (notch receptor 1)
